microRNA set: RP11-501G7.1
Species: Homo sapiens
Database: miEAA, NPInter mature

microRNAs (1):
hsa-miR-18b-5p
